# hepatocellular adenoma

Organism: Rattus norvegicus
Source: Alliance of Genome Resources disease annotations
Evidence codes: IAGP association of genotype and phenotype; IEA electronic annotation; IEP expression pattern

A liver benign neoplasm that is located in liver cells and that is composed_of epithelial tissue in which tumor cells form glands or glandlike structures.

Associated genes (7):
- A2m (alpha-2-macroglobulin): marker, IEP PMID:15509519
- Carm1 (coactivator-associated arginine methyltransferase 1): marker, IEP PMID:23912631
- Cyp2e1 (cytochrome P450, family 2, subfamily e, polypeptide 1): marker, IEP PMID:23543859
- Hnf1a (HNF1 homeobox A): implicated via orthology, IEA based on HNF1A (Hsa) | implicated, IAGP PMID:12355088; IAGP PMID:14598263
- Hp (haptoglobin): marker, IEP PMID:10569800
- Kras (KRAS proto-oncogene, GTPase): implicated, IAGP PMID:8446626
- Ptpn11 (protein tyrosine phosphatase, non-receptor type 11): implicated via orthology, IEA based on Ptpn11 (Mmu)

Identifier: DOID:0050868
Synonyms: Benign Hepatoma; benign hepatomas; hepatocellular adenomas; liver cell adenoma; liver cell adenomas
Parent terms: is a adenoma; is a liver benign neoplasm
Child terms with annotated genes: familial hepatic adenoma (1)
